sialic acid transmembrane transporter activity
Saccharomyces cerevisiae S288C, Gene Ontology annotations

Enables the transfer of sialic acid from one side of a membrane to the other.

Identifier: GO:0015136
Parent terms: is a carbohydrate derivative transmembrane transporter activity
Aspect: molecular function
Evidence codes: IEA electronic annotation

Genes annotated directly (1):
- JEN1 (monocarboxylate/H+ symporter): enables, IEA
